Pantoprazole Metabolism Pathway
Homo sapiens, PathWhiz, Enrichment Map gene sets

Identifier: PW000591

Genes (2):
- ATP4A (ATPase H+/K+ transporting subunit alpha)
- ATP4B (ATPase H+/K+ transporting subunit beta)
